clathrin coat assembly involved in endocytosis
Homo sapiens, Gene Ontology annotations

The process that results in the assembly of clathrin triskelia into a clathrin cage during endocytosis. Clathrin is recruited to the plasma membrane via interaction with scaffolding proteins that bridge between clathtin and cell surface receptors. Clathrin coat formation is concomittant with coated pit formation leading to endocytic vesicle formation.

Identifier: GO:0099049
Parent terms: is a clathrin coat assembly; part of clathrin-dependent endocytosis
Aspect: biological process
Evidence codes: ISS sequence or structural similarity

Genes annotated directly (1):
- DNM1 (dynamin 1): involved in, ISS
